# increased anandamide level

Organism: Mus musculus
Source: Mouse Genome Informatics, Mammalian Phenotype annotations of single-gene genotypes

increase in the amount of anandamide, N-arachidonoylethanolamine, a fatty acid neurotransmitter derived from the non-oxidative metabolism of arachidonic acid; it is an endocannabinoid that binds to cannabinoid receptors and influences mood, appetite, motivation, perception of pain and pleasure, and memory

Genes whose perturbation gives this phenotype (1):
- Faah (fatty acid amide hydrolase): Faah<tm1.1Flee>/Faah<tm1.1Flee> PMID:25731744; Faah<tm1.1Flee>/Faah<+> PMID:25731744

Identifier: MP:0030764
Synonyms: increased AEA level
Parent terms: is a increased lipid level; is a abnormal anandamide level
